Organism: Homo sapiens
Source: miEAA, NPInter mature

microRNAs (9):
hsa-miR-184, hsa-miR-346, hsa-miR-369-3p, hsa-miR-374a-3p, hsa-miR-374b-3p, hsa-miR-423-5p, hsa-miR-542-3p, hsa-miR-665, hsa-miR-744-3p

microRNA set: NONHSAG025034
